# cytoplasmic dynein complex

Organism: Dictyostelium discoideum
Source: Gene Ontology annotations
Aspect: cellular component
Evidence codes: IBA biological aspect of ancestor; IDA direct assay; IEA electronic annotation

Any dynein complex with a homodimeric dynein heavy chain core that catalyzes movement along a microtubule. Cytoplasmic dynein complexes participate in many cytoplasmic transport activities in eukaryotes, such as mRNA localization, intermediate filament transport, nuclear envelope breakdown, apoptosis, transport of centrosomal proteins, mitotic spindle assembly, virus transport, kinetochore functions, and movement of signaling and spindle checkpoint proteins. Some complexes participate in intraflagellar transport. Subunits associated with the dynein heavy chain mediate association between dynein heavy chain and cargoes, and may include light chains and light intermediate chains.

Genes annotated directly (6):
- dicA (cytoplasmic dynein intermediate chain): part of, IDA PMID:10336435; IEA; IBA
- dlcA (Tctex-1 family protein): part of, IBA
- dlcB (cytoplasmic dynein light chain): part of, IBA
- dync1li1 (dynein light intermediate chain): part of, IEA; IBA
- dlcC (cytoplasmic dynein light chain): part of, IEA; IBA
- dhcA (cytoplasmic dynein heavy chain): is active in, IDA PMID:10336435; IDA PMID:17761194; IDA PMID:7866389 | part of, IBA

Identifier: GO:0005868
Parent terms: is a dynein complex
